L-serine-phosphatidylcholine phosphatidyltransferase activity
Bos taurus, Gene Ontology annotations

Catalysis of the reaction: a 1,2-diacyl-sn-glycero-3-phosphocholine + L-serine = 1,2-diacyl-sn-glycero-3-phospho-L-serine + choline.

Identifier: GO:0106258
Parent terms: is a phosphotransferase activity, for other substituted phosphate groups
Aspect: molecular function
Evidence codes: IEA electronic annotation; ISS sequence or structural similarity

Genes annotated directly (1):
- PTDSS1 (phosphatidylserine synthase 1): enables, ISS; IEA
